Mouse Motor Cortex-cluster-Layer 5 Glutamatergic Neuron, Extratelencephalon-Projecting 4
Mus musculus, Enrichr library Azimuth 2023

Set type: marker genes of a cell type
Resource: https://azimuth.hubmapconsortium.org/

Genes (9):
- Galntl6 (UDP-N-acetyl-alpha-D-galactosamine:polypeptide N-acetylgalactosaminyltransferase-like 6)
- Kctd8 (potassium channel tetramerisation domain containing 8)
- Lrp1b (low density lipoprotein-related protein 1B)
- Olfm3 (olfactomedin 3)
- Robo1 (roundabout guidance receptor 1)
- Sgcz (sarcoglycan zeta)
- Tafa1 (TAFA chemokine like family member 1)
- Tmtc2 (transmembrane and tetratricopeptide repeat containing 2)
- Tox (thymocyte selection-associated high mobility group box)
